# DNA recombinase assembly

Organism: Candidozyma auris
Source: Gene Ontology annotations
Aspect: biological process
Evidence codes: IEA electronic annotation

The aggregation, arrangement and bonding together of strand exchange proteins (recombinases) into higher order oligomers on single-stranded DNA.

Genes annotated directly (1):
- RAD51 (recombinase RAD51): acts upstream of or within, IEA

Identifier: GO:0000730
Synonyms: Rad51 nucleoprotein filament formation
Parent terms: is a protein-DNA complex assembly; is a DNA repair complex assembly; part of double-strand break repair via synthesis-dependent strand annealing
